Organism: Xenopus laevis
Source: Alliance of Genome Resources disease annotations
Evidence codes: IEA electronic annotation

Associated genes (2):
- mark3.L (microtubule affinity regulating kinase 3 L homeolog): implicated via orthology, IEA based on MARK3 (Hsa)
- mark3.S (microtubule affinity regulating kinase 3 S homeolog): implicated via orthology, IEA based on MARK3 (Hsa)

Disease: visual impairment and progressive phthisis bulbi
An eye disease that is characterized by poor vision at birth, with development of bilateral phthisis by adulthood and that has material basis in homozygous mutation in the MARK3 gene on chromosome 14q3.
Identifier: DOID:0070356
Synonyms: MARK3-RELATED CONDITION; VIPB
Parent terms: is a autosomal recessive disease; is a Vision Disorders
